# ETV2 (ETS variant transcription factor 2)

Organism: Homo sapiens
Source: ChEA3 tissue library, hematopoietic
Content: genes co-expressed with the factor in samples of this tissue

Co-expressed genes (300):
RP11-525E9.1, RP11-434J24.2, AC024067.1, RP11-393B14.2, POM121L13P, IL9RP2, SLC35E1P1, RP11-72M10.4, F9, AP000349.1, AP000349.2, PIERCE1, POGLUT2P1, SERPINC1, RBISP2, SLC12A4, RP11-429P7.1, RP1-232L24.4, RAB28P5, KRT8P31, EIF4A2P1, CTA-150C2.20, RP4-654C18.1, RP11-756P10.3, ADM5,
DLX4, HMGA1P2, EARS2, RBM22P12, CTCF, RP11-281P11.1, MMP11, STK11IP, RP1-48J14.1, RP11-218E15.1, ECEL1P2, RP11-325K19.3, RP11-282M24.1, PRH2, ICAM4, TUBB4BP3, KRT17P4, RP1-199H16.6, RP11-857B24.3, HES7, RPL7L1P4, SKA3, FAM209B, COQ9, HRC,
TLDC2, HINT3, CCNL2P1, RP11-365O16.5, RP11-927P21.11, HNRNPABP1, MEIOSIN, RP11-365O16.1, IGLV3-4, ELK2AP, ARSDP1, CTC1, AC004870.5, RP11-403B2.10, DYNLL1P6, IGLCOR22-2, RP11-677O4.4, MAPKAPK5P1, GFY, RP11-451H23.2, PCMTD1P1, ZSWIM3, CNOT7P2, OR4K1, SNX18P14,
CYP2G2P, RPL22P18, OR4F16, OR4F29, SLC38A5, RP11-950K24.2, RP11-274J7.3, RP11-666A8.11, CTB-60B18.22, PAIP1P1, CTD-2545M3.6, ACTR3BP3, RAC1P9, RPL12P23, RPL7P22, RP11-702C7.2, AC064850.4, KCNK16, OPN1MW3, AC022182.2, AC008065.1, RP11-417N10.5, SNRPGP2, SLC25A48, RP5-875O13.6,
XXBAC-BPG32J3.22, HSPD1P11, TUBG1, ASS1P5, RP11-63A23.2, TUBA3C, ART4, PPM1N, EXOC7P1, EMX2, RP11-554D14.3, GBP1P1, KLF14, ZNF280A, RP11-707M1.1, CELF5, CDKL1, RP11-227H15.7, GLT8D1, SCAND3, HADH, RP4-799P18.5, RP5-1073F15.1, IFNL4, CEACAM18,
TMC5, SMIM1, RPL12P34, PHB1P20, BICRAL, ZNF66, AC073150.6, SOWAHB, CFAP157, PTGES2, VN1R82P, RP11-748H22.1, DUX4L45, HMGB4, RP11-98E6.1, ZNF324B, TMEM107, ZW10, CFL2, PGLYRP2, MT1B, ACBD6, NDUFS7, ZNF501, METTL14,
IGIP, RP11-500M8.6, MYH10, INCENP, UBTFL9, CTD-2587H24.4, ZNG1F, SETP22, FGFR3, AHCY, GRB14, RNASEH1P1, ARL6IP1P2, BTLA, AC002400.1, CTB-54O9.9, NMNAT3, SDC3, DPP9, TIMM21, OIP5, FH, LMO3, BCS1L, KRT18P15,
CTC-534B23.1, EIF4A1P13, TIFA, RP13-582O9.6, PSMC4, PES1P1, RNF216P1, HMGN1P14, NPM1P14, OR51A5P, AC091493.1, MTATP6P11, ZNF75A, TMEM253, NEFHP1, EFR3B, ALOX12P1, CCNE2, BUB1B-PAK6, SETP3, RP11-293I14.2, RPS3AP46, RP11-335G20.7, XIRP1, KEL,
CACNA1E, IPO9, GATA5, GCM1, SYCP3, ZNF410, GPKOW, B3GALT6, RTL3, COG5, NTN1, TSTD3P, LA16C-60G3.7, PPIL6, NECTIN3, XPC, PCGF7P, OR10Q1, CSKMT, SOX8, RP11-430A19.2, SFTPC, NAP1L5, WRN, MRPL52,
PCSK1N, ADRB1, BUD23, SCUBE1, HBZP1, PHETA2, RP11-213G2.1, PDGFA, FGF18, ADAMTS18, OR6M3P, RP5-874C20.7, MAN1B1, SETP4, CTC-232P5.4, KLHL4, ST13P18, H2AC25, ACTRT3, RGS7BP, SLC25A20, USPL1, HARS2, TMSB15A, RP11-69H7.2,
ST13P2, FAM110D, RP11-438L7.3, PAK5, ZNF280C, NAPG, RP11-1070A24.1, ST13P16, ABC7-42418200C9.1, PROSER2, CTC-311G1.2, NME9, NAE1, KNCN, MTHFD2P1, PRUNE2, CCT4P2, OR51G2, AL356585.1, AL356585.2, DCLRE1C, NTMT2, GLRB, DDT, AC004386.4,
ZNF734P, PLEKHB1, CTD-2290P7.1, RP11-697N18.3, RP11-176H8.3, FAHD2B, RP11-129B9.2, BSCL2, SIAE, SLC46A3, RPS15AP3, BATF2, GPR85, C1orf87, NTHL1, RSRC1, CUEDC2, PSG2, DNLZ, ENPP1, RP11-263I1.1, RP11-104G3.7, NF1P8, SLC37A4, LA16C-431H6.6
